Gene set: KYSE-30
Species: Homo sapiens
Database: Harmonizome dataset COSMIC Cell Line Gene Mutation Profiles
Set type: cell line
Association: gene-cell line associations by mutation of gene in cell line
Measurement: gene mutation by data aggregation

Genes (988):
AAK1, AASDH, ABAT, ABCA1, ABCA12, ABCA13, ABCA5, ABCA9, ABCB1, ABCB5, ACER3, ACHE, ACP2, ACTL6B, ACTR10, ADAMTS12, ADARB2, ADCK1, ADCY6, ADCY7, ADD3, ADGRA1, ADGRD1, ADGRE1, ADGRE4P,
ADGRG4, ADGRV1, ADRA2A, AFF2, AFG3L2, AGBL4, AHNAK, AHNAK2, AIF1, AKAP11, AKAP4, AKR1B15, ALG3, ALOX12B, ALPK3, ALYREF, AMBRA1, ANGPT1, ANGPTL3, ANKLE1, ANKRD13B, ANKRD30BL, ANKRD54, ANO1, ANO2,
ANPEP, AOC2, AP3B1, AP3B2, AP4E1, APBA2, APC, APOB, ARFRP1, ARHGAP11B, ARHGAP26, ARHGAP44, ARHGDIG, ARHGEF10, ARHGEF25, ARMCX2, ART4, ASAP2, ASCC3, ASCL3, ASNS, ASPM, ASTN2, ASXL1, ASXL2,
ATAD2B, ATAD3C, ATN1, ATP11A, ATP13A5, ATP2B4, ATP5F1C, ATXN1, AXDND1, AZIN1, B3GAT3, B4GALT7, BACH1, BAMBI, BAZ2A, BCAN, BCDIN3D, BCHE, BCL11A, BCL6B, BDKRB2, BDNF, BEND5, BEST1, BIN2,
BNIP2, BRCA2, BRCC3, BRD1, BRD3, BRF1, BRINP2, BRMS1, BTN2A2, C1QL3, C8A, CA3, CABIN1, CACNA1B, CACNA1C, CACNA1E, CACNA1I, CACNA2D2, CADPS2, CAGE1, CALU, CAMK2B, CAMSAP1, CAND1, CAND2,
CAPN3, CAPN7, CASP14, CBLN3, CC2D1A, CC2D2A, CCDC110, CCDC116, CCDC146, CCDC157, CCDC159, CCDC27, CCDC85A, CCDC86, CCDC93, CCN2, CCR3, CCRL2, CCT4, CD22, CD244, CD248, CD300C, CD34, CD93,
CDC42BPA, CDC42BPG, CDCA2, CDH9, CDK13, CDK18, CDKAL1, CDKN2A, CDRT15L2, CELSR2, CELSR3, CEP126, CEP192, CEP63, CES4A, CFAP36, CFAP46, CFB, CFHR5, CGNL1, CHD7, CHGB, CHRNA1, CHTF18, CIBAR2,
CLASP1, CLASP2, CLCA2, CLDN7, CLEC4C, CLTCL1, CLUH, CLVS1, CMYA5, CNKSR2, CNOT1, CNOT3, CNTNAP4, COL11A1, COL11A2, COL12A1, COL13A1, COL17A1, COL1A1, COL28A1, COL5A2, COL6A3, COL6A6, COPA, CPE,
CPLX2, CPN2, CPNE7, CPSF4, CPZ, CR1, CRACR2A, CSDC2, CSMD3, CSN1S1, CSNK1A1L, CSPP1, CTC1, CTNND1, CTPS1, CTSB, CTTNBP2, CYLD, CYP21A2, CYP2C9, CYP2E1, CYP2S1, CYP4F3, CYP4V2, D2HGDH,
DCAF12L1, DCC, DCLK1, DCLRE1A, DCTN2, DDOST, DEAF1, DENND1C, DENND4C, DEPDC5, DHCR7, DHODH, DHX34, DHX38, DIS3L2, DLGAP2, DNAH5, DNAH7, DNAH9, DNAJC11, DNAJC16, DNASE1L3, DOCK11, DPEP3, DPH6,
DRC10, DRC2, DSP, DST, DUSP22, DYDC2, DYM, DYNC2H1, DYSF, E2F3, EDC4, EFCAB11, EFCAB5, EFNA5, EIF4ENIF1, ELANE, ELAPOR2, EMB, EML6, EMX1, ENPP5, ENTPD5, ENTR1, EPB41L3, EPHA2,
EPHB4, EPN3, EPPK1, ERC1, ERCC6, ERMAP, ESRRB, ETS2, ETV2, ETV3, EVPL, EXD2, EXOC3L2, EXOC6B, EXT1, EYS, F5, FADS6, FAF1, FAM120C, FAM13B, FAM163B, FAM234B, FANCG, FAT4,
FBL, FBN1, FBN2, FBXL18, FBXO17, FBXO21, FBXO28, FCGR2A, FCRL3, FH, FIBCD1, FLG2, FLNA, FLNB, FLNC, FMO6P, FNDC1, FNDC9, FOXM1, FPGS, FRAS1, FRG2C, FRMPD4, FRYL, FSTL4,
FUS, GAA, GABRD, GABRG1, GABRR2, GAL3ST4, GALNT8, GAPVD1, GCDH, GCKR, GCNA, GDF3, GDF6, GGNBP1, GIMAP1, GK5, GKN1, GLB1L3, GLIPR1, GLS, GLS2, GLUD2, GOLGA3, GOLGB1, GOPC,
GPATCH8, GPBP1L1, GPC5, GPHRA, GPI, GPLD1, GPR149, GPR31, GPRC5C, GPRIN1, GPX7, GRIA3, GRID1, GRIN2C, GRM1, GRM3, GRM8, GRPR, GTF3C2, GTF3C3, GTPBP1, GUCA2B, GZMA, H1-2, H1-5,
H2AC1, H2AC20, H2BC13, H2BC7, H4C5, HAND2, HAUS3, HBS1L, HCAR3, HDGF, HDHD3, HEATR5B, HENMT1, HEPHL1, HERC2, HLA-F, HLX, HMCN1, HMOX2, HNRNPH1, HRAS, HRNR, HSPBAP1, HTR1F, HTR4,
HTT, IARS1, ICAM5, IER2, IFI27L2, IGFALS, IHH, IKBKE, IL13RA1, IL15RA, IL17RE, IL1R2, IL27RA, IMPG1, IMPG2, IPO8, IQGAP3, ITGA8, ITGB4, ITIH2, ITM2C, ITPRIP, IVL, JADE2, JUNB,
KARS1, KAT6B, KATNAL2, KBTBD3, KCND1, KCNE2, KCNH1, KCNH6, KCNJ1, KCNK18, KCNK4, KCTD16, KDM4B, KIAA1328, KIDINS220, KIF16B, KIF18B, KIF1C, KIF26B, KIR2DL1, KIR2DL3, KIR3DL1, KIRREL2, KLC2, KLHL29,
KLRC3, KMT5B, KMT5C, KNTC1, KPNA2, KRT14, KRT37, KRT75, KRT8, KRTAP12-1, KRTAP26-1, KY, LAMB3, LARGE2, LCE2C, LCE3D, LCN1, LCN15, LGI1, LGI4, LILRB4, LINS1, LMOD2, LOXL2, LOXL4,
LPO, LRIT2, LRP11, LRRC43, LRRC8D, LRRFIP1, LY9, MAGI2, MAMDC4, MAP1B, MAP3K1, MAP3K15, MAPK14, MAPK15, MAPK8IP3, MAPKBP1, MARCHF7, MARK2, MATN2, MATN4, MAVS, MBD5, MBOAT2, MC1R, MED1,
MED13L, MED25, MEGF9, METTL25B, MGA, MIA3, MINDY2, MKRN2, MMP19, MOCS1, MORC2, MPPED2, MROH2A, MROH2B, MRPS28, MS4A12, MS4A6A, MS4A8, MTOR, MUC15, MUC4, MYBBP1A, MYBPC3, MYH1, MYH11,
MYH13, MYH14, MYH3, MYH8, MYL10, MYO15A, MYO18B, MYO1D, MYO6, MYPN, NAA35, NACA, NBAS, NBEAL1, NBPF3, NCAPH, NCAPH2, NCBP2, NCKAP5L, NCOR1, NDC80, NDUFB9, NEB, NEDD1, NEK5,
NEMP2, NEU4, NFASC, NFATC4, NIF3L1, NIPAL4, NKPD1, NLGN2, NLRP9, NME9, NOL9, NPC1L1, NPFFR1, NR5A1, NRROS, NT5C3A, NT5M, NUDT21, NUP160, NUP210, NUP210L, NUP214, NUP62, NUP98, NYNRIN,
OAS2, OAS3, OBSCN, OCLN, OGDHL, OIT3, OLFM1, OPTN, OR10A7, OR10AD1, OR10C1, OR11A1, OR11L1, OR1K1, OR2AG1, OR2B11, OR51F2, OR5AP2, OR5B17, OR5W2, OR6C6, OSBPL6, OVCH2, P2RX7, PAK1IP1,
PAK2, PAN3, PAPPA, PAPSS2, PARP10, PARP12, PCDH17, PCDHA13, PCDHA8, PCDHB11, PCDHB8, PCK1, PCLO, PCNX1, PDCD7, PDE1A, PDE4DIP, PDE6C, PDGFB, PDGFRB, PDXDC1, PDZD2, PELP1, PENK, PER3,
PFAS, PGLYRP2, PHACTR2, PHEX, PHIP, PHLPP2, PIEZO2, PIGO, PIK3C2B, PKHD1, PKHD1L1, PLCB4, PLCD1, PLCG2, PLK1, PLOD2, PLS3, PLXNA4, PLXNB1, PLXNB2, PLXNC1, PNLIP, PNMA2, PODN, POLR1A,
POLR3A, PON3, POT1, POU4F1, PPFIA2, PPFIA3, PPFIA4, PPIL2, PPM1G, PPP1R13L, PPP1R21, PPP4R3B, PRB2, PRDM2, PRKCB, PRM1, PRND, PRNP, PRPF31, PRRC2A, PRRC2C, PRSS55, PTBP3, PTPN21, PTPN5,
PTPRJ, PTPRN, PTPRN2, PTPRZ1, PTX4, PURB, PWWP3B, PXN, R3HDM1, RAB11FIP1, RAB24, RAB3IP, RAB43, RALGAPA2, RALGPS1, RASA1, RASAL3, RASGRP3, RASSF4, RBM12B, RBM23, RBM28, RBPMS2, RCC1L, RCSD1,
REEP6, REG1B, RFC5, RFX7, RGS3, RGS4, RHBG, RIMS1, RIPK4, RNF123, RNF126, RNF135, RNF19B, RNF20, RNF214, RNF39, RO60, ROBO4, RPAP2, RPGRIP1L, RPL19, RPRD2, RPS6KA4, RPTN, RPUSD2,
RSF1, RSPO3, RSRC1, RTCA, RTKN, RUBCN, RUBCNL, RUNX1T1, RXRB, S100G, SACK1C, SACK1G, SACS, SALL1, SARS2, SCAF1, SCAI, SCARF2, SCLY, SCN10A, SCN9A, SCNM1, SDK1, SDK2, SEC14L5,
SEC16A, SECISBP2L, SEMA3B, SEMA3F, SEMA4D, SERAC1, SERPINA4, SETD2, SETDB1, SF3A2, SGSM2, SH2D3C, SH3GL2, SHANK2, SHC4, SHPRH, SHROOM2, SIGLEC1, SIGLEC8, SIRPG, SLC15A3, SLC16A7, SLC19A2, SLC19A3, SLC22A24,
SLC25A40, SLC28A2, SLC2A13, SLC35E2A, SLC38A2, SLC39A5, SLC44A4, SLC46A3, SLC47A1, SLC49A4, SLC4A10, SLC6A16, SLC7A4, SLC7A5, SLC8A1, SLCO1A2, SLCO1B3, SLCO5A1, SLFN13, SLX4, SMARCA5, SMC1B, SNAP91, SNAPC4, SNPH,
SNRK, SOBP, SOHLH2, SON, SORCS2, SORCS3, SORL1, SOX11, SP110, SPAM1, SPATA31D1, SPATA31D4, SPATA4, SPG11, SPPL2C, SPSB4, SPTBN1, SPTBN2, SPTBN4, SRA1, SRBD1, SRCAP, SRD5A1, SREBF1, SRGN,
SS18, SSH1, STAC3, STARD13, STARD9, STEAP4, STXBP2, SUGP2, SULF1, SULT1C4, SUSD1, SV2A, SVOPL, SYCP2, SYNE1, SYT11, TACC1, TAP2, TBC1D13, TBC1D17, TBC1D21, TBR1, TBX4, TCHH, TECRL,
TESPA1, TG, TGIF1, TGM1, TGM5, TGM6, TH, THBD, TIPE3, TJP2, TLE1, TLE2, TLR10, TMED8, TMEM131, TMEM132E, TMEM145, TMEM45A, TMEM63A, TMEM70, TMEM82, TNFRSF11B, TNFRSF1B, TNFSF14, TNN,
TNNI3K, TNS3, TOGARAM2, TOP1MT, TOP3B, TOX3, TP53, TPGS2, TRANK1, TRDN, TRERF1, TRIB1, TRIB2, TRIM15, TRIM16, TRIM56, TRPC4, TRPC5, TRPM3, TRPV4, TSGA10, TSGA10IP, TSPAN11, TTL, TTN,
TULP1, TULP2, TUSC2, UBE2M, UBE2O, UBN1, UGT1A7, ULK4, UNC13B, UNCX, URGCP, USF3, USH2A, USP21, USP26, USP29, USP33, VASH1, VIPAS39, VIPR2, VMA22, VPS28, VPS33B, VPS53, VWA5A,
VWDE, WASHC4, WDR27, WDR46, WDR97, WIPF1, WRN, XKR4, XPNPEP3, XPO6, XRN1, YARS2, YBX2, ZBTB41, ZC3H4, ZC3HC1, ZDHHC22, ZER1, ZFAND2A, ZFAT, ZFHX2, ZFP30, ZFR2, ZFYVE27, ZIK1,
ZMPSTE24, ZNF107, ZNF124, ZNF132, ZNF135, ZNF136, ZNF205, ZNF208, ZNF256, ZNF296, ZNF347, ZNF354A, ZNF362, ZNF432, ZNF496, ZNF521, ZNF525, ZNF584, ZNF585B, ZNF597, ZNF613, ZNF615, ZNF680, ZNF682, ZNF700,
ZNF71, ZNF716, ZNF783, ZNF804A, ZNF831, ZNF836, ZNF844, ZNF845, ZNF846, ZNF91, ZNHIT6, ZW10, ZZEF1
